microRNA set: Lupus Nephritis
Species: Homo sapiens
Database: miEAA, MNDR precursor

microRNAs (141):
hsa-let-7a-1 hsa-let-7a-2 hsa-let-7a-3 hsa-let-7f-1 hsa-let-7f-2 hsa-mir-1-1 hsa-mir-1-2 hsa-mir-101-1 hsa-mir-101-2 hsa-mir-103a-1 hsa-mir-103a-2 hsa-mir-103b-1 hsa-mir-103b-2 hsa-mir-105-1 hsa-mir-105-2 hsa-mir-1184-1 hsa-mir-1233-1 hsa-mir-1233-2 hsa-mir-124-1 hsa-mir-124-2 hsa-mir-124-3 hsa-mir-125b-1 hsa-mir-125b-2 hsa-mir-128-1 hsa-mir-128-2
hsa-mir-1285-1 hsa-mir-1285-2 hsa-mir-129-1 hsa-mir-129-2 hsa-mir-1302-1 hsa-mir-1302-2 hsa-mir-1302-3 hsa-mir-1302-4 hsa-mir-1302-5 hsa-mir-1302-6 hsa-mir-1302-7 hsa-mir-1302-8 hsa-mir-133a-1 hsa-mir-133a-2 hsa-mir-135a-1 hsa-mir-135a-2 hsa-mir-138-1 hsa-mir-138-2 hsa-mir-151a hsa-mir-153-1 hsa-mir-153-2 hsa-mir-16-1 hsa-mir-16-2 hsa-mir-181a-1 hsa-mir-181a-2
hsa-mir-181b-1 hsa-mir-181b-2 hsa-mir-194-1 hsa-mir-194-2 hsa-mir-196a-1 hsa-mir-196a-2 hsa-mir-1972-1 hsa-mir-199a-1 hsa-mir-199a-2 hsa-mir-19b-1 hsa-mir-19b-2 hsa-mir-203a hsa-mir-218-1 hsa-mir-218-2 hsa-mir-24-1 hsa-mir-24-2 hsa-mir-26a-1 hsa-mir-26a-2 hsa-mir-29b-1 hsa-mir-29b-2 hsa-mir-30c-1 hsa-mir-30c-2 hsa-mir-3130-1 hsa-mir-3130-2 hsa-mir-3179-1
hsa-mir-3179-2 hsa-mir-3179-3 hsa-mir-320b-1 hsa-mir-320b-2 hsa-mir-320c-1 hsa-mir-320c-2 hsa-mir-320d-1 hsa-mir-320d-2 hsa-mir-329-1 hsa-mir-329-2 hsa-mir-371a hsa-mir-376a-1 hsa-mir-376a-2 hsa-mir-378d-1 hsa-mir-378d-2 hsa-mir-450a-1 hsa-mir-450a-2 hsa-mir-451a hsa-mir-486-1 hsa-mir-509-1 hsa-mir-509-2 hsa-mir-509-3 hsa-mir-512-1 hsa-mir-512-2 hsa-mir-513a-1
hsa-mir-513a-2 hsa-mir-514a-1 hsa-mir-514a-2 hsa-mir-514a-3 hsa-mir-515-1 hsa-mir-515-2 hsa-mir-516a-1 hsa-mir-516a-2 hsa-mir-516b-1 hsa-mir-516b-2 hsa-mir-518a-1 hsa-mir-518a-2 hsa-mir-519a-1 hsa-mir-519a-2 hsa-mir-521-1 hsa-mir-521-2 hsa-mir-526a-1 hsa-mir-526a-2 hsa-mir-548a-1 hsa-mir-548a-2 hsa-mir-548a-3 hsa-mir-548d-1 hsa-mir-548d-2 hsa-mir-550a-1 hsa-mir-550a-2
hsa-mir-550a-3 hsa-mir-550b-1 hsa-mir-550b-2 hsa-mir-663a hsa-mir-664a hsa-mir-7-1 hsa-mir-7-2 hsa-mir-7-3 hsa-mir-9-1 hsa-mir-9-2 hsa-mir-9-3 hsa-mir-92a-1 hsa-mir-92a-2 hsa-mir-941-1 hsa-mir-941-3 hsa-mir-941-4
